# MAP kinase activity

Organism: Saccharomyces cerevisiae S288C
Source: Gene Ontology annotations
Aspect: molecular function
Evidence codes: IBA biological aspect of ancestor; IDA direct assay; IEA electronic annotation; IMP mutant phenotype

Catalysis of the reaction: protein + ATP = protein phosphate + ADP. This reaction is the phosphorylation of proteins. Mitogen-activated protein kinase; a family of protein kinases that perform a crucial step in relaying signals from the plasma membrane to the nucleus. They are activated by a wide range of proliferation- or differentiation-inducing signals; activation is strong with agonists such as polypeptide growth factors and tumor-promoting phorbol esters, but weak (in most cell backgrounds) by stress stimuli.

Genes annotated directly (5):
- SMK1 (mitogen-activated protein kinase SMK1): enables, IDA PMID:16116083; IMP PMID:16116083; IEA; IBA
- FUS3 (mitogen-activated serine/threonine-protein kinase FUS3): enables, IDA (part of response to pheromone triggering conjugation with cellular fusion; has input TEC1) PMID:15620357; IDA (has input FUS3) PMID:8384702; IDA (has input STE7) PMID:8384702; IDA (has input FAR1) PMID:8384702; 1 more
- HOG1 (mitogen-activated protein kinase HOG1): enables, IDA (part of cellular response to osmotic stress; has input RCK2) PMID:10805732; IDA (has input NET1) PMID:32265285; IEA
- KSS1 (mitogen-activated serine/threonine-protein kinase KSS1): enables, IDA (part of response to pheromone triggering conjugation with cellular fusion; has input FUS3) PMID:8668180; IDA (part of response to pheromone triggering conjugation with cellular fusion; has input DIG1) PMID:8918885; IEA
- SLT2 (mitogen-activated serine/threonine-protein kinase SLT2): enables, IEA; IBA

Identifier: GO:0004707
Synonyms: ERK1; mitogen activated kinase activity
Parent terms: is a protein serine/threonine kinase activity
